# negative regulation of cardiac conduction (GO:1903780)

Organism: Mus musculus
Source: miEAA, GO Annotations mature

microRNAs (1):
mmu-miR-1a-3p
